peptidase complex
Drosophila melanogaster, Gene Ontology annotations

A protein complex which is capable of peptidase activity.

Identifier: GO:1905368
Synonyms: protease complex
Parent terms: is a catalytic complex
Child terms with annotated genes: SAGA complex (26); m-AAA complex (3); serine-type peptidase complex (6); endopeptidase complex (70)
Aspect: cellular component
Evidence codes: IPI physical interaction; NAS non-traceable author statement

Genes annotated directly (3):
- CG6420 (uncharacterized protein): part of, IPI with CG9062, Usp12-46 PMID:37798281; NAS PMID:37798281
- CG9062 (uncharacterized protein): part of, IPI with Usp12-46, CG6420 PMID:37798281; NAS PMID:37798281
- Usp12-46 (Ubiquitin-specific protease 12/46): part of, IPI with CG9062, CG6420 PMID:37798281; NAS PMID:37798281

Further genes annotated to more specific terms (99):
- Ada1-1 (transcriptional Adaptor 1-1)
- Ada1-2 (transcriptional Adaptor 1-2)
- Ada2b (transcriptional Adaptor 2b)
- Ada3 (transcriptional Adaptor 3)
- Afg3l2 (AFG3 like matrix AAA peptidase subunit 2)
- Atxn7 (Ataxin 7)
- CG11110 (uncharacterized protein)
- CG15160 (uncharacterized protein)
- CG8728 (uncharacterized protein)
- CG8858 (uncharacterized protein)
- CG9240 (uncharacterized protein)
- CG9588 (uncharacterized protein)
- e(y)2 (enhancer of yellow 2)
- e(y)2b (enhancer of yellow 2b)
- GAA1 (Glycosylphosphatidylinositol anchor attachment 1)
- Gcn5 (Gcn5 acetyltransferase)
- mia (meiosis I arrest)
- Nipped-A (Nipped-A)
- not (non-stop)
- PIG-K (Phosphatidylinositol glycan anchor biosynthesis class K)
- PIG-S (Phosphatidylinositol glycan anchor biosynthesis class S)
- PIG-T (Phosphatidylinositol glycan anchor biosynthesis class T)
- PIG-U (Phosphatidylinositol glycan anchor biosynthesis class U)
- Pomp (pomp)
- Prosalpha1 (Proteasome alpha1 subunit)
- Prosalpha1R (Proteasome alpha1 subunit-related)
- Prosalpha2 (Proteasome alpha2 subunit)
- Prosalpha3 (Proteasome alpha3 subunit)
- Prosalpha3T (Proteasome alpha3 subunit, Testis-specific)
- Prosalpha4 (Proteasome alpha4 subunit)
- Prosalpha4T1 (Proteasome alpha4 subunit, Testis-specific 1)
- Prosalpha4T2 (Proteasome alpha4 subunit, Testis-specific 2)
- Prosalpha5 (Proteasome alpha5 subunit)
- Prosalpha6 (Proteasome alpha6 subunit)
- Prosalpha6T (Proteasome alpha6 subunit, Testis-specific)
- Prosalpha7 (Proteasome alpha7 subunit)
- Prosbeta1 (Proteasome beta1 subunit)
- Prosbeta2 (Proteasome beta2 subunit)
- Prosbeta2R1 (Proteasome beta2 subunit-related 1)
- Prosbeta2R2 (Proteasome beta2 subunit-related 2)
- Prosbeta3 (Proteasome beta3 subunit)
- Prosbeta4 (Proteasome beta4 subunit)
- Prosbeta4R1 (Proteasome beta4 subunit-related 1)
- Prosbeta4R2 (Proteasome beta4 subunit-related 2)
- Prosbeta5 (Proteasome beta5 subunit)
- Prosbeta5R1 (Proteasome beta5 subunit-related 1)
- Prosbeta5R2 (Proteasome beta5 subunit-related 2)
- Prosbeta6 (Proteasome beta6 subunit)
- Prosbeta7 (Proteasome beta7 subunit)
- REG (Proteasome regulator gamma)
- Rpn1 (Regulatory particle non-ATPase 1)
- Rpn10 (Regulatory particle non-ATPase 10)
- Rpn11 (Regulatory particle non-ATPase 11)
- Rpn12 (Regulatory particle non-ATPase 12)
- Rpn12R (Regulatory particle non-ATPase 12-related)
- Rpn13 (Regulatory particle non-ATPase 13)
- Rpn13R (Regulatory particle non-ATPase 13-related)
- Rpn2 (Regulatory particle non-ATPase 2)
- Rpn3 (Regulatory particle non-ATPase 3)
- Rpn5 (Regulatory particle non-ATPase 5)
- Rpn6 (Regulatory particle non-ATPase 6)
- Rpn7 (Regulatory particle non-ATPase 7)
- Rpn8 (Regulatory particle non-ATPase 8)
- Rpn9 (Regulatory particle non-ATPase 9)
- Rpt1 (Regulatory particle triple-A ATPase 1)
- Rpt2 (Regulatory particle triple-A ATPase 2)
- Rpt3 (Regulatory particle triple-A ATPase 3)
- Rpt3R (Regulatory particle triple-A ATPase 3-related)
- Rpt4 (Regulatory particle triple-A ATPase 4)
- Rpt4R (Regulatory particle triple-A ATPase 4-related)
- Rpt5 (Regulatory particle triple-A ATPase 5)
- Rpt6 (Regulatory particle triple-A ATPase 6)
- Rpt6R (Regulatory particle triple-A ATPase 6-related)
- Saf6 (SAGA factor-like TAF6)
- Sem1 (Suppressor of exocyst mutations 1)
- Sf3b3 (Splicing factor 3b subunit 3)
- Sf3b5 (Splicing factor 3b subunit 5)
- Sgf11 (SAGA associated factor 11kDa)
- Sgf29 (SAGA-associated factor 29kDa)
- Spase12 (Spase 12-subunit)
- Spase22-23 (Spase 22/23-subunit)
- Spase25 (Spase 25-subunit)
- Spg7 (Paraplegin)
- Spt20 (Spt20)
- Spt3 (Spt3)
- Spt7 (Spt7)
- Taf10 (TBP-associated factor 10)
- Taf10b (TBP-associated factor 10b)
- Taf12 (TBP-associated factor 12)
- Taf6 (TBP-associated factor 6)
- Taf9 (TBP-associated factor 9)
- twr (twisted bristles roughened eye)
- Uch-L5 (Ubiquitin carboxy-terminal hydrolase L5)
- Uch-L5R (Uch-L5-related)
- Ufd1 (Ubiquitin fusion-degradation 1-like)
- UQCR-C1 (Ubiquinol-cytochrome c reductase core protein 1)
- wda (will decrease acetylation)
- yip3 (yippee interacting protein 3)
- YME1L (YME1 like ATPase)
